# long-chain fatty acid-CoA ligase activity

Organism: Bos taurus
Source: Gene Ontology annotations
Aspect: molecular function
Evidence codes: IBA biological aspect of ancestor; IEA electronic annotation; ISS sequence or structural similarity

Catalysis of the reaction: a long-chain fatty acid + ATP + CoA = a long-chain fatty acyl-CoA + AMP + diphosphate. A long-chain fatty acid has an aliphatic tail containing 13 to 22 carbons.

Genes annotated directly (6):
- ACSM1 (acyl-CoA synthetase medium chain family member 1): enables, ISS; IEA
- ACSL3 (acyl-CoA synthetase long chain family member 3): enables, IEA; IBA
- SLC27A3 (solute carrier family 27 member 3): enables, IEA; IBA
- SLC27A1 (solute carrier family 27 member 1): enables, IEA; ISS
- SLC27A2 (solute carrier family 27 member 2): enables, IEA; IBA
- ACSBG1 (acyl-CoA synthetase bubblegum family member 1): enables, IEA; ISS; IBA

Genes annotated directly: enables, IEA (8):
- ACSBG2 (acyl-CoA synthetase bubblegum family member 2)
- ACSL1 (acyl-CoA synthetase long chain family member 1)
- ACSL4 (acyl-CoA synthetase long chain family member 4)
- ACSL5 (acyl-CoA synthetase long chain family member 5)
- ACSL6 (acyl-CoA synthetase long chain family member 6)
- SLC27A4 (solute carrier family 27 member 4)
- SLC27A5 (solute carrier family 27 member 5)
- SLC27A6 (solute carrier family 27 member 6)

Identifier: GO:0004467
Synonyms: long-chain acyl-CoA synthetase activity; long-chain-fatty-acid-CoA ligase activity; long-chain-fatty-acyl-CoA synthetase activity
Parent terms: is a fatty acid-CoA ligase activity
Child terms with annotated genes: arachidonate-CoA ligase activity (7); oleoyl-CoA ligase activity (2)
